microRNA set: GO0042158 lipoprotein biosynthetic process
Species: Mus musculus
Database: miEAA, miRWalk GO mature

microRNAs (10):
- mmu-miR-425-5p
- mmu-miR-122-5p
- mmu-miR-758-3p
- mmu-miR-9-5p
- mmu-miR-17-5p
- mmu-miR-340-5p
- mmu-miR-26a-5p
- mmu-miR-223-3p
- mmu-miR-33-5p
- mmu-miR-301b-3p
